Organism: Homo sapiens
Source: Harmonizome dataset Pathway Commons Protein-Protein Interactions
Set type: interacting protein
Association: protein-protein associations from low-throughput or high-throughput protein-protein interaction data
Measurement: association by data aggregation

Genes (1732):
CLTB, PTCD3, CLCC1, LRRC1, ACOT9, SRI, LDHA, TAB1, EXOSC6, NQO1, MACROH2A1, GTF2E1, PA2G4, VAC14, EIF2S3, PSMD11, RPS5, BMP2K, TRIM56, GOLGA7, TRIP13, MAPK1, USP15, EMD, UBR3,
VDAC1, HNRNPH3, AKR1C1, KIF2A, STT3A, MYH9, PABPC5, FLNC, LRRC47, DDX39A, ACTBL2, PSMA4, PMVK, PAFAH1B2, CPSF6, EIF3I, ACTB, FANCD2, EPRS1, UBR4, NPLOC4, MRPL13, SF3B2, LSM14A, CCT8,
CDCP1, PRMT1, MED13, ENO1, H1-4, HADHA, KRT6A, NDUFS2, SENP3, SLC2A1, ASF1A, AKAP1, UPF1, PFDN2, STRBP, ITGB1, CRKL, NPM1, PSMC6, RPL6, NAT10, TTI1, RPL37, YTHDF3, CYTH1,
RPL31, AGO1, RBM42, MRPS11, TSLIG3A, CYTH2, UBA52, RALY, CYCS, SQOR, EEF1G, ILF3, MTX1, MICU1, DDX17, TBL2, ESR1, PPP2R1A, ONECUT1, DARS2, COBLL1, ACTR2, MAPRE1, AHNAK, SEPTIN2,
ZC3HAV1, YWHAQ, MDM2, ARCN1, PTK2, KIDINS220, KLHDC2, TARS1, NKRF, GTF3C5, DIAPH1, RFC5, NOP2, TOX4, RBM10, KIF5B, AP2M1, H1-2, HEXIM1, ANXA1, MRPL11, LSG1, BAG6, PEG3, CCDC106,
GNB3, RPA1, MRPS12, PKP2, SCAP, DDX55, GOLGA4, DNAJC7, THOC6, MRPS2, RMDN3, PHGDH, GTF3C1, RPS25, DHX38, EDC4, APEX1, SMAP2, MGME1, AP2A1, NELFCD, ATP6AP2, RFC2, NELFB, POLR1C,
ABCE1, MCC, HNRNPAB, RPS20, SNX3, EPCAM, CHD4, CTNNA1, SMURF2, PTGES3, DAB2, GPAT4, RPL19, ITGA5, GNL3, EHHADH, TNFRSF1A, MYH13, LACTB, CNOT1, SLC25A3, SMARCA5, CLASP2, RPS15, UBAP2L,
VAT1, PABPC1L, THUMPD1, MRPL44, DDB1, FLNB, RPL23A, GTF2I, TBC1D4, RSL1D1, DSTN, ERLIN1, YES1, NME2, N4BP3, TMPO, RBM3, GDPD1, RARS1, NAA38, BCAR1, ATP2B4, KRT8, LAS1L, TSLIG2,
DDX3Y, ESYT1, CSTF3, LSM6, FLOT2, LSM1, KPNB1, PARP1, ESF1, RAB35, RUVBL1, DPM1, DDX47, PDCD6, SART1, RAP1A, MED17, MED1, SIPA1L2, PLCD3, CLCF1, CPNE1, EIF2B3, PSMD2, TUBB,
PLS1, EXOSC7, RPL15, ALDH1B1, H4C6, DYNC1LI1, MRPS16, ACSL1, ANXA2, RAN, PATZ1, GAR1, EIF3D, MYL4, HECTD1, VHL, DUSP23, MCM5, ARPC4, PNP, POLD3, EIF3F, PPP2CA, GNAI1, RPS29,
GLRX3, H2BC12L, LIG3, MRPS31, PPA1, GDI2, TRA2B, WRNIP1, PSMB5, ZNF326, TSLIG3B, GNB1, DAZAP1, ZW10, MEMO1, DDX6, MED23, STAT5B, G3BP2, ZCCHC8, CBX3, PPT1, LARS1, AP2B1, ERBB2,
CRYBG1, DNTTIP1, CNN1, UBE2N, PPIA, FASTKD4, RRBP1, CDC5L, ATP5F1A, EML4, MTREX, PIP, MED25, TJP1, ATP1A1, MYO1E, RPS2, MOGS, SAR1A, CTNNB1, MRPL40, CCAR1, EPN1, CHM, CUL3,
NOP56, VCL, UBN1, SRP54, GEMIN5, SH3GLB1, PI4KA, GTPBP10, EIF3C, HUWE1, SSR1, STMN1, FANCI, SFPQ, PDCD10, CCDC180, FARP1, DNMT1, VMAC, RHEB, MIF, MAP4, HCFC2, LUC7L3, MED15,
CORO1C, STIP1, YBX3, PRDX3, PPP1CC, AP1B1, CCDC124, PBRM1, CHLSN, PSME3, PRP4K, IGF2BP3, AKT1, CSE1L, PDHB, PABPC4, A1CF, GCN1, MRPS35, DNAH1, U2AF2, ANKFY1, NIPSNAP1, IST1, RPN2,
CD2AP, ARPC3, UBE2M, PSMD13, BOLA2, SMTN, PNO1, RPL10, CLIC5, RPL36, CNTRL, ILK, MYO1D, WNK4, ZC3H4, SSRP1, GTF3C3, NOP16, PIK3R4, RPS17, RPL5, RPLP0, TBCD, SNRPA, PWP1,
DYNC1LI2, GSTK1, ETF1, PABPC1, SUPT5H, PTPN9, SDHB, ZNF638, GRWD1, UCHL3, ABT1, ESRP2, ASCC2, RAP2B, GOLGA2, PSMD12, IPO4, TSN, HM13, SMC1A, MED13L, FUBP3, HK2, NCAPD3, TAB3,
MRPS28, ALYREF, MPO, MED12, BUB3, GTF2E2, CCT7, MRPL12, HNRNPUL2, ATIC, CSDE1, RAI14, RBMX, DDX50, COPA, IK, KRT5, PDCD5, HBZ, SF3B3, SEC61B, FHL2, NUCLEOLIN, DNAJA1, HPSE,
HADHB, MACROD1, WDR62, LIN7C, RTN4, MYH4, MTFMT, H2BC12, CKAP4, PRPF8, MRPL22, PRDX2, EPB41L2, XPO1, IMP3, VAPA, MPP1, DHX15, VTA1, USP7, MYL6, RPL24, TRMT6, CYTH3, ASF1B,
CNOT9, AUH, SPTBN2, RAB4A, SNX5, SRSF2, GTPBP1, TRMT61A, SUPT16H, PCBP1, FTSJ1, PNPLA6, ANKHD1, ALDOA, TNIK, RBM47, EIF5, CCT2, POLR1A, HSPE1, STRAP, RAB6A, HNRNPD, MCM3, PTPN11,
PLOD1, H2BC5, COMT, TRIM24, SRRT, ZRANB2, NCOA3, RBM43, CCDC59, MARS1, HSPG2, AP2A2, FEN1, TRAF6, LASP1, USP39, AARS1, KRT17, SMN2, UBE2NL, EIF3H, CCT4, VASP, RFC3, RCC1,
STAT3, SH3GLB2, ATXN2L, TFPI, UFL1, PSMD9, PFKL, HIP1, HNRNPK, WDR18, PECR, PPIL4, SURF6, PHB2, HERC2, BLVRB, HNRNPR, ADAP1, MRPS6, FAR2, RPS4Y1, NSUN2, TXN, PEX19, S100A11,
DDB2, H1-0, LYPLA2, PFN1, TTC39B, DDX42, PYCR3, MRPS14, CNBP, GNAI3, KRT16, CPSF1, HBA2, PRKRA, ARHGEF2, LSM14B, RPL35, EHD1, RPL26L1, EEF1E1, H1-3, ARL8B, EIF4G1, CHD3, FSCN1,
TRIM25, NAPG, ACTN3, ACSL5, YBX1, PPP6C, MED29, CLTA, NHP2, SLC25A1, GSTO1, H3-3A, YWHAE, S100A7, MYLK2, TMEM33, FBXL13, PXN, NDUFV2, PIN1, SNU13, HNRNPA3, SHC1, RCC2, PDLIM5,
TARDBP, ARL1, AKAP9, YWHAZ, NONO, EIF4G2, LARP4, SEMG2, SIN3A, IMMT, PSMB1, CAVIN1, DTYMK, RPS27, DNAJB1, TTC9C, SPTLC2, KRI1, ERH, LGALS3, EIF2S2, PABPN1, QKI, MRPS17, KANK2,
RUVBL2, SNAP23, ATP5PO, ZNF787, SGO1, SMU1, LDHB, HDGF, AKAP8L, RNMT, UHRF1, RPL32, EXOSC5, GTF3C2, FBL, NDUFS1, RPL17, RABL6, RDH13, COLGALT1, RPS16, VPS51, XRCC6, PSMD6, B3GAT3,
MTHFD1L, EWSR1, CELF2, MAP4K4, PTGES2, RIMS2, RAB11A, PLRG1, BMS1, CLPX, DLGAP4, EEF2, EIF3A, TOR1AIP1, UNC45A, PCNA, RTRAF, NSF, CKAP5, IMPDH2, EIF2AK2, PTK2B, H2AC1, PPRC1, PKM,
MRPL15, PIK3R2, EIF2S1, ATP1B3, COL17A1, FARSB, G6PD, DDX21, MRPL18, ATP5ME, HMGB3, SRSF6, SF3A2, U2AF1, AIMP2, CHMP4B, H2BC13, CCDC88C, PRPH, PLLP, RDH11, RPL18, ATP6V1B2, CFL1, CENPV,
PTRH2, PSMA7, NME1, SNRPB2, IPO5, TMED9, ZNF512B, PHLDB1, LIMA1, SPTLC1, RAD17, EEF1B2, LMAN2, TUBB4B, RPL22, TRMT112, DPY30, EIF5B, H2AZ2, ATP5F1D, AGPS, CAP1, AUP1, FTSJ3, CIP2A,
PDHA1, H3-4, TUBA1C, HS2ST1, CAPN1, SAR1B, CWC15, SYK, LARP1B, POP5, MX1, SMC3, HKDC1, PUF60, TRAFD1, TIA1, DDX20, KRT18, HNRNPCL1, GNB4, RPL18A, ALKBH5, TLN1, PURA, H1-5,
RPL35A, GNB1L, ACTC1, MSN, PYCR1, SGPL1, EIF3E, SLC25A24, FAU, SERBP1, MDN1, PUS7, HTATSF1, TSPAN8, NSUN4, CHERP, ACADM, FAF2, PAICS, RPS15A, RGPD6, DHX16, EIF2A, HP1BP3, RBM15,
PKN2, SRSF3, METTL1, DDX18, NUDT21, PGRMC1, ARHGEF1, CAPZB, UBE3C, VDAC2, PSMC5, RPUSD2, POLR2E, PUM3, SACM1L, CHMP2A, PRKDC, EIF3B, MRPS26, TUBB6, LSM3, MRPS15, PDF, HARS2, TPM3,
PATL1, CBL, DDX1, TNPO1, SPRR1B, RPL3, CLIC1, TSLIG3C, RPL27, BZW1, RPL36AL, SF3B4, PUM1, POLR3C, AFG3L2, ARL2, RPL3L, AK2, NIPSNAP2, DDRGK1, CPT1A, RALB, HR, ANP32B, XRCC1,
MYO18A, NEFH, PABPC3, SEC22B, HAX1, LONP1, TP53, FDFT1, SNRNP200, SUN2, POLR3D, YARS2, TNK2, PLOD3, KIF2C, TRAP1, TUFM, STARD10, SCN1A, MIDEAS, EPHB4, DNAJC13, VIM, RBM25, TKT,
DHRS7B, LMBR1, RRP1B, RBM17, RPN1, UBC, KRR1, NUDT4, S100A8, DHRS2, XPO7, UTP3, SEPTIN9, DNAJA3, CWC27, PSMA5, KRT31, MRPS23, NDUFA2, POP1, ACAT1, FXR2, ELAVL1, HSP90AB1, OLA1,
RPS12, HNRNPH2, PCBP2, CALM1, MCM6, INTS15, DHX30, NARS1, PDIA6, AP2S1, SCAF4, PWP2, CNP, H3C2, RPS14, HNRNPA2B1, SYNCRIP, PSMB2, NOP58, HARS1, SYNGAP1, SPTAN1, CYP51A1, SUCLA2, TOE1,
MAP7D1, COPB2, PSMA2, EXOSC4, EIF4H, HBG2, PNKP, MCM7, DUS3L, ARFGEF2, RPL12, RPS18, POLR2D, PPP1CB, TFAM, CAPZA1, FASN, SSR4, NOM1, DNAJB12, MLLT1, SF3A1, RPL7, HDLBP, TOGARAM1,
FHOD1, NARS2, PHB1, PURB, CCT6A, PTBP1, P4HB, HNRNPA0, HNRNPLL, NCLN, FOS, CCT3, BRIX1, PRKAR2A, RSU1, XPO5, SNRPA1, RAB11B, ADD3, THRAP3, PKP3, FN1, TOMM34, ARPC2, TRIM28,
RXRB, DNM2, CHCHD3, PRDX4, APRT, RFC1, GTF2B, KHDRBS1, RPL38, ITGA4, ITSN2, STK31, DECR2, ABCF1, DIMT1, CANX, SNRPD3, DNAJA2, HMGA1, MRPS9, DBR1, ZFR, ESR2, KCTD12, ATP5F1C,
STXBP3, MATR3, ALDH18A1, CWF19L1, RPL14, ACSL3, IGF2BP1, IQGAP1, RBM14, SRSF10, MARCKSL1, GMPS, HNF4A, NDUFS3, BAZ1A, SCFD1, SHMT2, TTLL12, CAND1, POLD1, CGN, SPOUT1, RPL7A, NUP93, LAD1,
EXOSC3, ITGA6, SRSF4, NLRX1, AKAP8, TIMM50, FECH, ERAP1, YME1L1, KHSRP, COPB1, RPS23, NUP214, DHRS7, QARS, MYH7B, RAE1, LSM12, NOP14, MTA2, PTOV1, ARF4, CHCHD1, MRPL9, SPAG5,
STT3B, CORO1B, SRP9, PCMT1, SART3, FUBP1, FNTA, ITGB4, TM9SF4, RAB14, LLGL2, LARP4B, RPL11, RPL29, KATNAL2, MED16, XPOT, FMR1, EIF4A3, SLTM, EPB41L1, EIF3K, TUBA1A, VPS35, EPHA2,
H1-1, PIKFYVE, SEC31B, NOP53, UTP23, ILF2, NOMO1, VAMP8, KARS1, CAV1, SIPA1, RBM27, RPP30, EEF1A1, SPATS2L, APMAP, LSM2, GAPDH, COPG2, ACTN1, ACO2, NCBP1, SARNP, CYFIP1, IDI1,
SNRPD1, PLK1, SNRNP70, CDC42, CAD, MRPS18B, VCAM1, TMX1, ACSM2B, GRB7, PPID, ECPAS, YTHDF2, ANKRD17, TUBA4A, TFRC, GART, UBL4A, NAA15, TCERG1, KRT10, SF3B5, WDR5, NRIP1, CLNS1A,
RPL21, TECR, FIP1L1, LAMB1, TFB2M, ST13, LYAR, MTDH, HNRNPL, PLEKHA7, WDR6, NOC4L, FGFBP1, GIGYF1, WDR36, CSNK2B, EBNA1BP2, NUP188, CCNA1, SCCPDH, UBB, APOBEC3C, ZCCHC3, RFC4, DDX41,
MAGT1, TCOF1, SFN, BCAR3, PSMG2, MARK2, ZNF770, DDX54, NEBL, PGRMC2, CD9, RPS27L, HNRNPH1, HLA-C, GNPAT, DARS1, GTPBP4, DOK6, BROX, RPLP2, RPL27A, RAB8A, MYL12B, ASPH, PITPNB,
DHCR24, EXOSC10, SNRPB, POLR2C, DLD, MPG, MPHOSPH10, ZYX, PSMA6, RPA2, PPP1CA, FLNA, RASAL3, UBE2L3, VPS41, STAU1, EIF4E, HBG1, MRTO4, PRPF6, CAPRIN1, ACACA, PIGS, MRPL19, PREPL,
TOMM70, NOC2L, UCK2, TK1, BUD31, RBBP4, TOP2A, MRPS27, SMCHD1, RPS7, RRAS, APOE, PDCD6IP, PRPF4, CNN2, FUS, MED8, DYNC1I2, MED26, TMEM161A, SNRPC, DDOST, AFDN, MRPS34, NOA1,
RPS26, PRRC2A, SFXN1, TOP1, LRPPRC, HSP90AA1, EFNB1, SET, RAB7A, BYSL, HNRNPF, EIF3G, SLIRP, RRS1, SUB1, DDX5, MYO3B, MARCKS, SPTBN1, SYNE1, SLC27A2, RPS9, RPL4, ADD1, GOLGA3,
MED4, RAB2A, CAPNS1, MYH14, OSBPL8, ASB2, RRP1, SNRPF, ATP5PB, LBR, INTS14, IPO7, GPKOW, SLC1A3, DDX28, RPS3, ARRB1, RALA, DIS3L2, SLC3A2, MRPL43, BZW2, TARS2, RBM26, TMEM109,
RAB5B, EIF3L, ATR, PPIG, NTPCR, RTCA, ESYT2, PUS1, MRPS22, CLPTM1, HSD17B12, DDX56, VSNL1, AIP, SEC23B, NUP153, ZSWIM9, YWHAH, BCAS2, EPHX1, PDAP1, STX4, CPSF7, SMARCC2, GRSF1,
KPNA2, FARS2, MED20, UTP18, PGAM5, TPD52L2, PSPC1, ATG2A, GSPT1, SDAD1, SND1, RAP1B, H1-10, BCLAF1, PAFAH1B3, PPIL1, IFI16, GVINP1, LPCAT1, IARS1, RBM4, APOB, ARFGEF1, NXF1, CTTN,
RTCB, RPS8, FASTKD2, BICD1, EPS15L1, MED14, PRKCI, PRDX1, TBC1D15, PHF5A, NDUFA9, G3BP1, HLA-H, RPS10, BAG2, STON2, RPL13AP3, DBN1, ZC2HC1A, SF3A3, AKR7A2, BRD8, SRSF11, TJP2, HNRNPA1,
FERMT3, YARS1, CDK19, PCM1, ALDH3A2, HEXIM2, GUF1, PELP1, PSMB3, RPL10A, SNAPIN, EIF3M, SDHA, USP10, ACTN4, SRSF7, PICALM, HLA-B, RPS3A, CPSF2, RAD23B, HSDL2, MTHFD1, HSPA5, MRPL16,
NUP155, COPE, DHCR7, SNRPE, MRPS7, USP20, METTL16, HNRNPC, CDH1, CMAS, PROSER2, DKC1, FAM120A, RPS6, NACA, SRSF1, VARS1, APBA2, GPT2, POLR2A, NUP205, ITGAV, IGHG1, MBNL1, GSTP1,
MICU2, HSPA9, HACD3, NECAP2, HNRNPU, EGFR, UTP14A, TMOD3, THBS1, SRP68, HBE1, PLEC, LYZ, GFAP, RBM12, TAF15, CIRBP, ACSL4, NEURL4, PIP4K2A, ANAPC5, BCAP31, PTPN23, SRP14, PRPF19,
NOB1, ARF3, CBLB, PRKAB1, POLDIP3, EIF6, S100A10, DHX36, TPD52, LGALS4, RAB5C, NFATC2IP, RARS2, ATAD3A, ATP5F1B, RAC1, PRPS2, CSTF2, CDC16, TMEM214, INTS10, PSMA1, TMOD2, GNL2, CLPB,
CCT5, PSMD3, PDZD8, MRPL45, RPS4Y2, EPB41L5, DHX9, PGAM1, MCM2, SNRPD2, HLA-A, KRT9, EEF1A2, TRIM29, SEC31A, RPP38, RAB10, MYC, SEC24C, DAP3, LAMA5, STOM, PFKP, ARF5, VARS2,
RPS28, EEF1D, RAVER1, ZFP91, RANBP1, RAMAC, ARHGAP1, ESD, IGF2R, MSH3, CSNK1A1, SRM, SOX15, ATG5, PYCR2, MYBBP1A, ASCC3, ZC3H11A, LCP1, DDX27, TGM2, CTSH, INTS13, MRPL41, SLC7A6,
NBPF8, SRP72, RANBP2, RACK1, PSIP1, CDK1, EPS15, GCC2, RPS24, ACADVL, CSTF1, CAVIN3, AIFM1, FLOT1, NUDC, EIF4B, TIAL1, RPLP1, RPS19, TPR, RPSA, PRPF3, TAGLN2, SCRIB, SYTL4,
SSBP1, MCM4, HSPD1, LUC7L2, ZC3H18, CLIC2, SAFB2, ME2, LGSN, HEATR4, API5, ACP1, SMARCA4, RBM28, ATP5PD, NSDHL, YBX2, ATXN10, RBM19, PTPN1, EMG1, ZC3H15, PDS5A, ERLIN2, C19orf53,
REPS1, EFTUD2, ATP2A2, HMGB2, MON2, HSPA1B, MKI67, ARF6, MRPS21, PLEK2, KRT1, PRKCB, SSB, VCP, PSMD1, RNH1, ERI1, POM121, BUD23, POLR2B, RPS21, MED24, TCP1, COIL, ARHGAP8,
RPL23, SRSF9, LYPLA1, H2BC7, RPS4X, HMGB1, RPL8, GP1BB, LARP1, HNRNPM, CYB5R3, FAR1, ACTR3, VPS28, UBL5, MRPL48, IKBKE, POLRMT, GNAI2, GANAB, PPIH, GRB2, HSPA6, IGF2BP2, SLC25A5,
CLTC, ACOT13, LMNB1, ETHE1, LETM1, ECI2, HEATR1, SCO2, GALK1, LSM7, PRPF31, EHD4, LIN28B, GTF3C4, RECQL, ZNF207, TRMT2A, IRS4, RPF2, PTBP3, IPO8, XRN2, SHROOM3, POP4, RPL28,
B3GNT1, TTC21B, SLC7A5, ADAMTSL4, TSR1, NOLC1, PSMG1, PPP1R10, MYH10, DYNC1H1, RPL13A, NELFE, PGK1, SF1, ZNRD2, U2SURP, PSMD7, RPS13, C8orf33, PEG10, ATAD3B, EIF4A1, MYO1C, NELFA, HDAC1,
DNAJC9, SRPK1, SDCBP, BAIAP2L1, DIS3, TDRD5, XRCC5, SEPSECS, LMNA, NOC3L, H2BC11, STXBP5, CALR, NUSAP1, YWHAB, CDK2AP1, INPPL1, EPB41, HDAC2, SEC61A1, ACAD11, PBXIP1, KRT2, CTSD, POTEE,
SF3B1, RPL26, RRP12, WDR77, MYO1A, SUPV3L1, CALD1, SREK1, MACF1, LGALS1, MRPS18C, DDX23, SRPRB, TYMS, CCNC, GALE, RPL34, POLR1E, MRPS5, GPATCH4, DECR1, DDX3X, RBM39, DDX39B, VAPB,
NUP210, MYH7, VPS26A, CTCF, NAP1L1, CTNND1, FKBP4, CERS1, DDX46, COASY, GEMIN4, EXOSC2, DRG1, HSD17B4, SRSF5, NMT1, POLR2I, SARS1, MDH2, POLR2H, RBMXL2, HSPB1, PES1, MSH6, NDUFA5,
SCP2, CACYBP, NOP9, C1QBP, MED9, SEPTIN7, FLG, AGBL1, POLR1G, SCAMP3, LUC7L, HIP1R, TUBA1B, HNRNPDL, KRAS, SRRM2, ACBD5, KRT14, APP, GSN, MORF4L2, PRMT5, MTNR1A, CHTF18, RNASEH1,
PGD, AP3S1, CCDC86, HCFC1, RPS11, NAPA, FXR1, RPL36A, PRRC2C, SMARCC1, CELF1, GLUD1, HSPA8, YWHAG, MRM1, HSD17B10, RPL30, KRT19, TEX10, RPL13, SRPRA, AIMP1, RAC2, MSH2, ACSM3,
CSNK2A1, SEPTIN11, MED27, LRBA, PRDX6, ACLY, POLR3A

Set: LRRC59
leucine rich repeat containing 59.  (NCBI Entrez Gene Database, 55379)
Link: http://www.ncbi.nlm.nih.gov/gene/55379
